PMC10531214__F3
Homo sapiens, Harmonizome dataset PFOCR Pathway Figure Associations 2024

Exploring the JAK/STAT Signaling Pathway in Hepatocellular Carcinoma: Unraveling Signaling Complexity and Therapeutic Implications (Pathway Figure Optical Character Recognition, )

Study: PMC10531214
Link: https://pfocr.wikipathways.org/figures/PMC10531214__F3.html
Set type: pathway
Association: protein-pathway associations extracted from figures in published literature
Measurement: association by literature curation

Genes (12):
- IL6ST (interleukin 6 cytokine family signal transducer)
- JAK1 (Janus kinase 1)
- JAK2 (Janus kinase 2)
- JAK3 (Janus kinase 3)
- STAT1 (signal transducer and activator of transcription 1)
- STAT2 (signal transducer and activator of transcription 2)
- STAT3 (signal transducer and activator of transcription 3)
- STAT4 (signal transducer and activator of transcription 4)
- STAT5A (signal transducer and activator of transcription 5A)
- STAT5B (signal transducer and activator of transcription 5B)
- STAT6 (signal transducer and activator of transcription 6)
- TYK2 (tyrosine kinase 2)
